ZNF48 (zinc finger protein 48)
Homo sapiens, ChEA3 tissue library, endocrine glands

Content: genes co-expressed with the factor in samples of this tissue

Co-expressed genes (300):
HPSE2, GARIN5A, KCNK13, MESP1, CCDC87, TSN, RP11-4K3__A.3, RP11-281O15.7, KISS1R, H2BW2, GPR32P1, GDE1, ZNF837, CDIPT, ANKRD53, PPP2CB, NDST2, ZBTB5, RP5-877J2.1, FBXL14, SLC28A1, CENPB, CFAP77, AC069282.6, TRIM43,
FIG4, NME5, KRTAP5-1, LINC02881, RP11-347C12.12, FO538757.2, CPTP, BMS1P16, SLC22A14, RP11-1060J15.5, RPS24P16, CICP22, UNC93B2, CTC-360J11.4, SAP30L, WFIKKN1, CALHM3, GOLGA2P8, ADORA2BP1, OR7E105P, RP11-126O22.11, RP11-872D17.8, CICP8, TTC39DP, KRT18P39,
SPACA1, SRY, OR4A16, RFPL4AP1, IL13, NPAP1P6, TPT1P11, AC010522.1, WDR53, SLC39A1, KARS1P1, GAGE12C, GAGE12D, MTND1P20, TRBV7-9, CIMAP1D, SLC6A19, RP11-89B16.2, DNM1P49, SMPD4P2, MAP2K1, SSU72L5, HMX2, AC006509.4, SSU72P6,
OCRL, EXD2, RP11-219G17.6, OR2J4P, FAM90A17, RP11-216N14.5, KRT74, RP11-262H14.5, RP11-163O19.11, ADPRH, CEACAM18, OXSR1, OR11K2P, PRDM4, CICP23, UCMA, KRT17P1, MAP2K5, KIR2DS4, POLDIP3, NBPF7P, AIFM1P1, PLPPR5, LANCL2, OR2M7,
OR2M5, PRR30, PURG, RP11-433P17.1, SSU72L4, USP17L22, THUMPD1P1, ABC14-864958H18.2, CICP11, RP11-716A19.3, CCL27, CAPNS1, CTD-3148I10.9, BCRP6, AC011406.2, RPL7P25, TMEM256P1, RP11-564C4.4, POM121L12, GOLGA8EP, IMPDH1P11, RSAD1, PGLYRP1, KRTAP10-7, HS3ST4,
TSBP1, NUDT19P5, PRELID3BP10, PGAM4P2, RP11-345P4.11, SORBS3, AKR1B1P6, RP11-4M23.4, RNF151, LRP10, PYROXD1, AK4P5, TEX261, SOX18, RP11-536P16.4, TTTY25P, RP13-1056D16.2, PAQR4, INPP1, KIR3DP1, IFIH1, AC009237.10, RP11-90H3.1, RP11-333A23.2, ANKRD26P3,
SH3D19, ZNF768, AC092159.1, CBX8, HTR4, SNX7, YPEL5P2, SP9, CASKIN2, DCAF12L1, RP11-356C4.6, ABCA4, ZBTB22, PPP1R11, TECRP2, RPL23AP4, PRAMEF6, CUEDC1, CAPN14, RP11-1378G18.1, FECHP1, AP000350.8, RP11-344L13.1, UOX, RP11-382J24.2,
TEAD2, CYP2A7P1, RETREG2, MYO1C, PREB, RP5-1028K7.3, SPACA3, NAGA, USP17L16P, PYDC1, SDHAF1, CT45A1, RAF1, AXIN1, CRB3, RABIF, UBR7, CHPF2, SLC32A1, EMX1, HMGN2P30, POTED, PRRC2A, VSTM2B, MYD88,
SH3GLB1, RP11-414H17.2, RP11-536P16.8, DDX54, CTC-523E23.10, CTD-3236F5.1, TRIM47, KRT8P40, CYP2C59P, RP11-293B20.2, SLC66A3, RP11-241F15.5, KRTAP10-3, DNAAF2, ZNF865, PCDHA11, CTB-96E2.2, UBE2E2, ADD1, TTC9, RXRA, GOLGA8DP, HNRNPA0, FAM167B, TMEM185B,
PDLIM1P3, KRT16P1, PGRMC2, CEP170B, PIP5K1C, HIRIP3, NR1H2, EEFSEC, ZNF784, FLII, ACTN4, PPM1G, RP11-640N20.8, RP11-371E8.2, CANT1, UCK1, CHRNA2, DIAPH1, CDK18, TATDN2, ODF4, FIZ1, TM9SF4, SDF4, SACK1H,
THEM6, AKR1C8, PCDHGB5, ZBTB39, TBC1D21, ZDHHC5, MRTFA, SERINC2, SEPTIN3, LMTK3, ZFPM1, SLC39A6, GTF2IP4, MRPL9, SRP68, AC007322.3, AC010141.1, MAP4, SUCO, MARCKSL1P1, ESYT1, CD151, MYBPHL, TERF1P5, RP1-290I10.2,
TNIP1, PTMS, RAB11FIP5, KRTAP6-3, KB-1396H2.2, IGLV3-13, DENND2D, TNFSF12, ZNF575, ADAM6, SLC22A23, RBPJP6, RP11-56P9.10, FOXD4L5, CIMIP6, TMBIM7P, ABHD8, RNPEP, PERP, EPOP, HPS6, KCTD17, RNF187, ZFRP1, TRIM35
